Organism: Caenorhabditis elegans
Source: WormEnrichr library GO Biological Process 2018
Set type: genes annotated to a Gene Ontology biological process

Genes (16):
- bir-1 (Chromosomal passenger complex protein bir-1)
- cbp-1 (Protein cbp-1)
- cec-7 (Chromo domain-containing protein)
- ekl-4 (DNA methyltransferase 1-associated protein 1)
- elpc-4 (Elongator complex protein 4)
- F40F4.7 (N-terminal methionine N(alpha)-acetyltransferase NatE)
- F54E7.9 (N-terminal methionine N(alpha)-acetyltransferase NatE)
- hat-1 (Histone acetyltransferase type B catalytic subunit)
- mrg-1 (Mortality factor related protein 1)
- pole-4 (Transcription factor CBF/NF-Y/archaeal histone domain-containing protein)
- ruvb-1 (RuvB-like 1)
- ruvb-2 (RuvB-like 2)
- sumv-2 (Protein sumv-2)
- taf-12 (Transcription initiation factor TFIID subunit 12)
- taf-9 (Transcription initiation factor TFIID subunit 9)
- ZK1127.3 (EAF7 family protein)

Gene set: histone acetylation (GO:0016573)
